Set: Trigeminal neuralgia
Species: Homo sapiens
Database: Enrichr library Rare Diseases GeneRIF ARCHS4 Predictions
Set type: genes associated with a disease
Resource: https://www.ncbi.nlm.nih.gov/gene/about-generif

Genes (199):
ABTB2, ACOD1, ADAM9, AFAP1, ALCAM, ALPK2, AMPD3, ANXA5, ARHGAP31, ARSB, ATP13A3, BDKRB1, BDKRB2, BDNF, BEAN1, BMPER, BMPR2, C1QA, C1QC, CADM1, CALU, CCL3L3, CCL7, CCR5, CCRL2,
CD163, CD274, CD40, CD63, CD68, CDKN1A, CEP170, CHRM2, CKAP4, CLCF1, CLDN23, CLEC5A, COL6A3, COLEC12, COXFA4L3, CRIM1, CSF3, CTSB, CTSL, CTSZ, CTTNBP2NL, CXCL1, CXCL2, CXCL3, CXCL8,
CYP1B1, DGKI, DOCK4, DRAM1, DSEL, EHD1, EPG5, EXT1, FAM114A1, FBLIM1, FGF5, FKBP9, FLVCR2, FNDC3B, FNIP2, FOLR2, FRMD6, FSD1L, FTL, GNG12, GPR84, GREM1, GSDME, HEG1, HFE,
HRAS, IER3, IL10, IL1B, IL1RN, IL27, IL6, IL7, INMT, IRAK2, ITGA2, ITGAV, ITGB1, ITPRIPL2, JCAD, KIFC3, KMO, KPNA5, KYNU, LACTB, LGMN, LHFPL2, LIF, LILRB4, LILRB5,
LMO7, LRP12, METRNL, MMP14, MMP19, MMP9, MSANTD3, MSC, MYOCD, NECTIN2, NEURL3, NID2, NINJ1, NIPAL4, NPC2, NPNT, NRP1, NRP2, NRXN1, NT5E, OSMR, P2RX4, P2RY6, PALM2AKAP2, PAPSS2,
PAQR7, PARVA, PCDHAC1, PDCD1LG2, PDGFB, PDGFRA, PFKFB3, PGM2L1, PID1, PLA2G7, PLAU, PLAUR, PLD3, PLOD2, PTGIR, PTGS2, PTX3, PVR, PXDC1, PXYLP1, RAB3B, RAB7B, RASL11A, RBFOX2, RBMS2,
RGL1, RHOBTB3, RNASE1, RND1, RTN4, RUNX1T1, SAMD4A, SBF2, SDC4, SEC23A, SEMA6B, SERPINB2, SERTAD1, SGPP2, SLAMF7, SLC2A6, SLC35F5, SLC41A2, SNTB2, SOCS3, SOD2, SPATS2L, SPHK1, SPPL2A, SPSB1,
SQOR, SRC, STMN2, TBC1D12, TBC1D8B, TBC1D9, TGFBI, THBS1, TMEM106A, TMEM212, TMEM51, TNF, TNFRSF11B, TNIP3, TNS3, TOR1AIP2, TRIP10, TRPA1, UGGT2, VEGFC, VSIG4, WI2-1896O14.1, XKR4, ZC3H12A
